Organism: Mus musculus (genes given as human orthologs)
Source: Harmonizome dataset MPO Gene-Phenotype Associations
Set type: phenotype
Association: gene-phenotype associations from phenotyping studies of knockout mice
Measurement: association by various assays depending on phenotype

Genes (10):
CD151 DDR1 FAT1 FOXC2 GNE HPRT1 LMX1B NPHS1 NPHS2 PODXL

Set: abnormal podocyte slit junction morphology
any structural anomaly of the gaps between the interdigitated foot processes of the podocyte (Mammalian Phenotype Ontology, MP_0008062)
Link: http://www.informatics.jax.org/searches/Phat.cgi?id=MP:0008062
